Organism: Mus musculus
Source: miEAA, miRTarBase mature

microRNAs (1):
- mmu-miR-122-5p

microRNA set: Rcan1
